# ganglion development

Organism: Rattus norvegicus
Source: Gene Ontology annotations
Aspect: biological process
Evidence codes: IEA electronic annotation; IEP expression pattern; ISO sequence orthology

The process whose specific outcome is the progression of a ganglion over time, from its formation to the mature structure.

Genes annotated directly (8):
- Rapgefl1 (Rap guanine nucleotide exchange factor like 1): involved in, IEA
- Cyp1b1 (cytochrome P450, family 1, subfamily b, polypeptide 1): involved in, IEP PMID:17687037
- Rapgef4 (Rap guanine nucleotide exchange factor 4): involved in, IEP PMID:18583150; IEA
- Rapgef3 (Rap guanine nucleotide exchange factor 3): involved in, IEA
- Tulp3 (TUB like protein 3): acts upstream of or within, ISO
- Kcnq3 (potassium voltage-gated channel subfamily Q member 3): involved in, IEP PMID:12832524
- Rapgef5 (Rap guanine nucleotide exchange factor 5): involved in, IEA
- Dicer1 (dicer 1 ribonuclease III): acts upstream of or within, ISO

Further genes annotated to more specific terms (19):
- Nrp1 (neuropilin 1)
- Ascl1 (achaete-scute family bHLH transcription factor 1)
- Nrp2 (neuropilin 2)
- Unc5c (unc-5 netrin receptor C)
- Tubb4a (tubulin, beta 4A class IVa)
- Tubb4b (tubulin, beta 4B class IVb)
- Phox2b (paired-like homeobox 2b)
- Sema3a (semaphorin 3A)
- Tubb6 (tubulin, beta 6 class V)
- Sema3f (semaphorin 3F)
- Pou4f2 (POU class 4 homeobox 2)
- Six1 (SIX homeobox 1)
- Tubb3 (tubulin, beta 3 class III)
- Fzd3 (frizzled class receptor 3)
- Tubb5 (tubulin, beta 5 class I)
- Rgs4 (regulator of G-protein signaling 4)
- Ctnnb1 (catenin beta 1)
- Six4 (SIX homeobox 4)
- Insm1 (INSM transcriptional repressor 1)

Identifier: GO:0061548
Parent terms: is a tissue development; is a animal gross anatomical part developmental process; part of nervous system development
Child terms with annotated genes: sympathetic ganglion development (9); cranial ganglion development (6); ganglion morphogenesis (2); dorsal root ganglion development (12)
